# negative regulation of calcium-mediated signaling

Organism: Sus scrofa
Source: Gene Ontology annotations
Aspect: biological process
Evidence codes: IEA electronic annotation

Any process that stops, prevents, or reduces the frequency, rate or extent of calcium-mediated signaling.

Genes annotated directly: involved in, IEA (6):
CD22, FKBP1B, INPP5A, ITPR1, SLA2, SLC24A4

Further genes annotated to more specific terms (8):
HOMER3, MYOZ1, FHL2, DYRK2, HOMER2, ACTN3, ATP2B4, RCAN1

Identifier: GO:0050849
Synonyms: down regulation of calcium-mediated signaling; down-regulation of calcium-mediated signaling; downregulation of calcium-mediated signaling; negative regulation of calcium-mediated signalling
Parent terms: is a regulation of calcium-mediated signaling; is a negative regulation of intracellular signal transduction
Regulates: negatively regulates calcium-mediated signaling
Child terms with annotated genes: negative regulation of calcineurin-mediated signaling (8)
